Disease: familial episodic pain syndrome 2
Species: Danio rerio
Database: Alliance of Genome Resources disease annotations
Description: A familial episodic pain syndrome characterized by adult-onset of paroxysmal pain mainly affecting the distal lower extremities that has material basis in heterozygous mutation in the SCN10A gene on chromosome 3p22.
Identifier: DOID:0111730
Synonyms: FEPS2
Parent terms: is a autosomal dominant disease; is a familial episodic pain syndrome
Evidence codes: IEA electronic annotation

Associated genes (1):
- scn5lab (sodium channel, voltage gated, type V-like, alpha b): implicated via orthology, IEA based on SCN10A (Hsa)
